Set: PMC10287640-41467 2023 39383 MOESM4 ESM.xlsx-KRAS SIGNALING UP-KRAS SIGNALING UP
Species: Homo sapiens
Database: Enrichr library Rummagene signatures
Study: PMC10287640
Set type: gene sets mined from supplementary tables of open-access papers
Resource: https://rummagene.com/

Labelled up (63):
ACE, ADAM17, ADGRL4, ALDH1A3, ANGPTL4, AVL9, CBL, CBR4, CCND2, CSF2, CXCR4, DUSP6, EMP1, ENG, EPHB2, EREG, ERO1A, ETS1, ETV4, ETV5, F13A1, FLT4, GABRA3, GALNT3, GFPT2,
GLRX, GNG11, GPRC5B, GUCY1A1, HKDC1, HSD11B1, ID1, IGF2, IL7R, INHBA, ITGBL1, KCNN4, LY96, MALL, MAP7, MMP10, MMP11, MMP9, MPZL2, NGF, PLAT, PLEK2, PLVAP, PTPRR, RELN,
RETN, SLPI, SPON1, TFPI, TMEM158, TMEM176A, TRIB2, TSPAN1, TSPAN13, USH1C, VWA5A, WNT7A, YRDC
